Abdominal obesity metabolic syndrome
Homo sapiens, DisGeNET, all sources

UMLS: C2930930
Class: Disease or Syndrome

Score 0.3 or more (1):
- PPARA (peroxisome proliferator activated receptor alpha)

Score 0.1 to 0.3 (8):
- CTF1 (cardiotrophin 1)
- GUCY2C (guanylate cyclase 2C)
- LEP (leptin)
- PPARG (peroxisome proliferator activated receptor gamma)
- PRKCI (protein kinase C iota)
- PPARGC1A (PPARG coactivator 1 alpha)
- SIRT3 (sirtuin 3)
- NEIL1 (nei like DNA glycosylase 1)

Score below 0.1, mostly text-mined (1):
SLC12A3
